# vulval cell

Organism: Caenorhabditis elegans
Source: WormBase anatomy annotations

Hermaphrodite vulva

Genes expressed here (2):
- nhr-57 (Nuclear hormone receptor family member nhr-57): WBPaper00056812
- pepm-1 (Aminopeptidase N-like N-terminal domain-containing protein): uncertain, WBPaper00005281

Genes expressed here: WBPaper00005281 (4):
B0034.1, perm-5, R12E2.7, W05B10.4

Identifier: WBbt:0004478
Parent terms: is a vulval syncytia precursor
